microRNA set: MMP9
Species: Homo sapiens
Database: miEAA, TransmiR Transcription factors precursor

microRNAs (1):
hsa-mir-211
